Organism: Homo sapiens
Source: Harmonizome dataset HPO Gene-Disease Associations
Set type: phenotype
Association: gene-phenotype associations by mapping disease genes to disease phenotypes
Measurement: association by data aggregation

Genes (138):
CLCN5, EXT1, IDH1, CHRNG, FBLN5, NHERF1, HRAS, TREM2, TINF2, PRKAR1A, FEZF1, DUSP6, NOP10, AGA, AGXT, GNAS, TNFRSF11A, FGF8, NHP2, PRDM5, SC5D, TERC, ALPL, PROKR2, ZNF469,
TRIP11, SLC34A1, CAV1, VDR, PYCR1, HS6ST1, LPIN2, HESX1, FAM111A, LIFR, SLC34A3, SOX10, MOGS, COL2A1, SLC4A1, EXT2, FGFR2, PDE8B, CHD7, PHEX, FGFR1, FGF17, GORAB, CA2, RTEL1,
SOX9, GATA1, IDH2, ANO5, EFEMP2, GK, GBA1, WNT3A, B3GALT6, PPIB, IL17RD, SEMA3A, EIF2AK3, ANOS1, FZD4, TNFSF11, FOS, FLRT3, WDR11, CLCN7, TIMM8A, NSMF, PDE11A, GLE1, SQSTM1,
CBS, LBR, TACR3, NGF, WRAP53, TNFRSF11B, SCARB2, LEMD3, CASR, TERT, SCN9A, CTSK, VPS33B, CYP2R1, P3H1, CYP27B1, GNPTAB, FIG4, WNT1, SEMA5A, MPV17, KISS1R, SNX10, ANTXR2, CRTAP,
MTAP, STAT3, NOTCH2, CTNND2, PTEN, SPRY4, TYROBP, CTC1, UROS, ELP1, KRAS, PLOD3, SERPINF1, LRP5, DKK1, COL1A1, FKBP10, PLOD2, COL1A2, DKC1, AGPAT2, PROK2, SLC29A3, VIPAS39, CHRNA1,
SMS, PTH1R, CHRND, OCRL, RUNX2, NFIX, TCIRG1, IFITM5, ATP7A, WNK1, BSCL2, FGF23, USB1

Set: increased susceptibility to fractures
An abnormally increased tendency to fractures of bones caused by an abnormal reduction in bone strength that is generally associated with an increased risk of fracture. (Human Phenotype Ontology, HP_0002659)
Link: http://compbio.charite.de/hpoweb/showterm?id=HP:0002659
